positive regulation of circadian sleep/wake cycle, wakefulness
Mus musculus, Gene Ontology annotations

Any process that increases the frequency, or extent of the wakeful phase of the circadian sleep/wake cycle. The wakeful phase is the part of the circadian sleep/wake cycle where the organism is not asleep.

Identifier: GO:0010841
Parent terms: is a regulation of circadian sleep/wake cycle, wakefulness; is a positive regulation of circadian rhythm; is a positive regulation of behavior
Regulates: positively regulates circadian sleep/wake cycle, wakefulness
Aspect: biological process
Evidence codes: IEA electronic annotation; IMP mutant phenotype; ISO sequence orthology

Genes annotated directly (5):
- Nps (neuropeptide S): involved in, ISO; IEA
- Uts2r (urotensin 2 receptor): involved in, ISO
- Nlgn1 (neuroligin 1): involved in, IMP PMID:23716671
- Ptger1 (prostaglandin E receptor 1 (subtype EP1)): involved in, ISO; IEA
- Uts2 (urotensin 2): involved in, ISO; IEA
